Organism: Homo sapiens
Source: Alliance of Genome Resources disease annotations
Evidence codes: IEP expression pattern

Associated genes (3):
- DNMT1 (DNA methyltransferase 1): marker, IEP PMID:22572543
- DNMT3A (DNA methyltransferase 3 alpha): marker, IEP PMID:22572543
- DNMT3B (DNA methyltransferase 3 beta): marker, IEP PMID:22572543

Disease: endometriosis of uterus
A uterine disease that is characterized by the presence of endometrial tissue grows outside of the endometrium, such as into the myometrium.
Identifier: DOID:288
Synonyms: adenomyosis; endometriosis interna; endometriosis of myometrium; myometrium endometriosis; uterine adenomyosis
Parent terms: is a endometriosis; is a uterine disease
